# IMPDH1

Organism: Homo sapiens
Source: Enrichr library BioPlex 2017
Set type: proteins that physically interact with the named protein or belong to its complex
Resource: http://bioplex.hms.harvard.edu/

Genes (47):
- ABCB10 (ATP binding cassette subfamily B member 10)
- ABHD18 (abhydrolase domain containing 18)
- ACSF3 (acyl-CoA synthetase family member 3)
- ANKRD9 (ankyrin repeat domain 9)
- ARHGEF39 (Rho guanine nucleotide exchange factor 39)
- ATG4D (autophagy related 4D cysteine peptidase)
- BCS1L (BCS1 ubiquinol-cytochrome c reductase complex chaperone)
- CLPP (caseinolytic mitochondrial matrix peptidase proteolytic subunit)
- DCAF4 (DDB1 and CUL4 associated factor 4)
- DCAKD (dephospho-CoA kinase domain containing)
- DPH1 (diphthamide biosynthesis 1)
- FAM120B (family with sequence similarity 120 member B)
- GATA2 (GATA binding protein 2)
- GTPBP8 (GTP binding protein 8)
- GUCD1 (guanylyl cyclase domain containing 1)
- HSDL1 (hydroxysteroid dehydrogenase like 1)
- IBA57 (iron-sulfur cluster assembly factor IBA57)
- IMPDH2 (inosine monophosphate dehydrogenase 2)
- KLHDC8B (kelch domain containing 8B)
- KLHL2 (kelch like family member 2)
- LCMT2 (leucine carboxyl methyltransferase 2)
- LRRC8E (leucine rich repeat containing 8 VRAC subunit E)
- METTL22 (methyltransferase 22, Kin17 lysine)
- MOK (MOK protein kinase)
- MRM2 (mitochondrial rRNA methyltransferase 2)
- MTCH1 (mitochondrial carrier 1)
- MTCH2 (mitochondrial carrier 2)
- MTMR8 (myotubularin related protein 8)
- NDUFC2 (NADH:ubiquinone oxidoreductase subunit C2)
- PEX6 (peroxisomal biogenesis factor 6)
- PIP5K1A (phosphatidylinositol-4-phosphate 5-kinase type 1 alpha)
- PODXL (podocalyxin like)
- PUSL1 (pseudouridine synthase like 1)
- QTGAL (queuosine-tRNA galactosyltransferase)
- SDHC (succinate dehydrogenase complex subunit C)
- SKP2 (S-phase kinase associated protein 2)
- SLC25A14 (solute carrier family 25 member 14)
- SLC25A44 (solute carrier family 25 member 44)
- SMCR8 (SMCR8-C9orf72 complex subunit)
- SOST (sclerostin)
- TMEM11 (transmembrane protein 11)
- TRIM6 (tripartite motif containing 6)
- WDR25 (WD repeat domain 25)
- WDR76 (WD repeat domain 76)
- WHR1 (winged helix repair factor 1)
- ZNF704 (zinc finger protein 704)
- ZRANB3 (zinc finger RANBP2-type containing 3)
